negative regulation of toll-like receptor signaling pathway
Homo sapiens, Harmonizome dataset GO Biological Process Annotations

Any process that stops, prevents, or reduces the frequency, rate, or extent of toll-like receptor signaling pathway. (Gene Ontology, GO_0034122)

Link: http://amigo.geneontology.org/amigo/term/GO:0034122
Set type: biological process
Association: gene-biological process associations from curated gene annotations
Measurement: association by literature curation

Genes (20):
NFKBIL1, LYN, NLRP6, LGR4, F2RL1, TYRO3, NR1D1, NOD2, PDPK1, DAB2IP, TNFAIP3, IRF4, RAB7B, IRAK3, CACTIN, ACOD1, PIK3AP1, BPIFB1, TLR9, ARRB2
